Lymphocytic choriomeningitis virus (strain WE): curated Gene Ontology annotations
Source: UniProt-GOA
Evidence codes: ISS sequence or structural similarity

RNA-templated viral transcription (biological process, GO:0039696)
- N (Nucleoprotein): involved in, ISS

negative stranded viral RNA replication (biological process, GO:0039689)
- N: involved in, ISS
